urinary system disease
Homo sapiens, Harmonizome dataset DISEASES Experimental Gene-Disease Association Evidence Scores

A disease of anatomical entity that is located_in kidney, ureter, bladder and urethra. (Human Disease Ontology, DOID_18)

Set type: disease
Association: gene-disease associations by integrating evidence from experimental studies
Measurement: genetic association by data aggregation from genome-wide association and other genetic association studies

Genes (114):
- CST3 (cystatin C)
- HLA-DQA1 (major histocompatibility complex, class II, DQ alpha 1)
- CST9 (cystatin 9)
- SLC2A9 (solute carrier family 2 member 9)
- NRXN2 (neurexin 2)
- CST4 (cystatin S)
- PKD2 (polycystin 2, transient receptor potential cation channel)
- LPP (LIM domain containing preferred translocation partner in lipoma)
- PLA2R1 (phospholipase A2 receptor 1)
- HLA-DQA2 (major histocompatibility complex, class II, DQ alpha 2)
- CST1 (cystatin SN)
- HLA-DRB1 (major histocompatibility complex, class II, DR beta 1)
- APOL2 (apolipoprotein L2)
- CST8 (cystatin 8)
- SLC14A2 (solute carrier family 14 member 2)
- UBE2Q2 (ubiquitin conjugating enzyme E2 Q2)
- BCAS3 (BCAS3 microtubule associated cell migration factor)
- CPS1 (carbamoyl-phosphate synthase 1)
- NAT8 (N-acetyltransferase 8 (putative))
- SLC7A9 (solute carrier family 7 member 9)
- SLC34A1 (solute carrier family 34 member 1)
- AQP1 (aquaporin 1 (Colton blood group))
- DEFA1B (defensin alpha 1B)
- GCKR (glucokinase regulator)
- MECOM (MDS1 and EVI1 complex locus)
- AFG2B (AAA ATPase AFG2B)
- PIP5K1B (phosphatidylinositol-4-phosphate 5-kinase type 1 beta)
- VEGFA (vascular endothelial growth factor A)
- WDR72 (WD repeat domain 72)
- APOL1 (apolipoprotein L1)
- SHROOM3 (shroom family member 3)
- ANXA9 (annexin A9)
- PSMB8 (proteasome 20S subunit beta 8)
- GBA1LP (glucosylceramidase beta 1 like, pseudogene)
- PRKAG2 (protein kinase AMP-activated non-catalytic subunit gamma 2)
- CLDN14 (claudin 14)
- SLC22A2 (solute carrier family 22 member 2)
- MTMR3 (myotubularin related protein 3)
- RSPO3 (R-spondin 3)
- CUBN (cubilin)
- DAB2 (DAB adaptor protein 2)
- HLA-A (major histocompatibility complex, class I, A)
- DACH1 (dachshund family transcription factor 1)
- TFDP2 (transcription factor Dp-2)
- ATXN2 (ataxin 2)
- CEP89 (centrosomal protein 89)
- TNFSF13 (TNF superfamily member 13)
- TNFSF12 (TNF superfamily member 12)
- PDILT (protein disulfide isomerase like, testis expressed)
- PAX8 (paired box 8)
- ALDH2 (aldehyde dehydrogenase 2 family member)
- CFH (complement factor H)
- TBX2 (T-box transcription factor 2)
- MPDU1 (mannose-P-dolichol utilization defect 1)
- UMOD (uromodulin)
- MICB (MHC class I polypeptide-related sequence B)
- SLC6A13 (solute carrier family 6 member 13)
- MAF (MAF bZIP transcription factor)
- NOTCH4 (notch receptor 4)
- TMEM60 (transmembrane protein 60)
- HECTD4 (HECT domain E3 ubiquitin protein ligase 4)
- HORMAD2 (HORMA domain containing 2)
- CST2 (cystatin SA)
- UNCX (UNC homeobox)
- DGKH (diacylglycerol kinase eta)
- HLA-DPB2 (major histocompatibility complex, class II, DP beta 2 (pseudogene))
- GNAS (GNAS complex locus)
- SYPL2 (synaptophysin like 2)
- WDR37 (WD repeat domain 37)
- STC1 (stanniocalcin 1)
- JAG1 (jagged canonical Notch ligand 1)
- RNASEH2C (ribonuclease H2 subunit C)
- CST5 (cystatin D)
- GRIK2 (glutamate ionotropic receptor kainate type subunit 2)
- TFAP2B (transcription factor AP-2 beta)
- RGS14 (regulator of G protein signaling 14)
- GPC5 (glypican 5)
- GATM (glycine amidinotransferase)
- ACOXL (acyl-CoA oxidase like)
- DHX35 (DEAH-box helicase 35)
- PDZRN3 (PDZ domain containing ring finger 3)
- SASH1 (SAM and SH3 domain containing 1)
- CALM1 (calmodulin 1)
- EPHA7 (EPH receptor A7)
- COX18 (cytochrome c oxidase assembly factor COX18)
- CHAF1B (chromatin assembly factor 1 subunit B)
- GLT1D1 (glycosyltransferase 1 domain containing 1)
- RPS12 (ribosomal protein S12)
- GAS2 (growth arrest specific 2)
- UBE2E2 (ubiquitin conjugating enzyme E2 E2)
- CPSF2 (cleavage and polyadenylation specific factor 2)
- COL8A1 (collagen type VIII alpha 1 chain)
- TMEM171 (transmembrane protein 171)
- TET3 (tet methylcytosine dioxygenase 3)
- TIAM1 (TIAM Rac1 associated GEF 1)
- GPATCH2 (G-patch domain containing 2)
- TJP2 (tight junction protein 2)
- LIMK2 (LIM domain kinase 2)
- PTPRM (protein tyrosine phosphatase receptor type M)
- PCSK2 (proprotein convertase subtilisin/kexin type 2)
- CNKSR3 (CNKSR family member 3)
- ABCA4 (ATP binding cassette subfamily A member 4)
- GPC6 (glypican 6)
- SVIP (small VCP interacting protein)
- AUH (AU RNA binding methylglutaconyl-CoA hydratase)
- TMEM244 (transmembrane protein 244)
- GCNT1 (glucosaminyl (N-acetyl) transferase 1)
- NRG1 (neuregulin 1)
- ARHGAP20 (Rho GTPase activating protein 20)
- RIN3 (Ras and Rab interactor 3)
- ELMO1 (engulfment and cell motility 1)
- SH3BP4 (SH3 domain binding protein 4)
- NR5A2 (nuclear receptor subfamily 5 group A member 2)
- HCN1 (hyperpolarization activated cyclic nucleotide gated potassium channel 1)
